Phenotype: egg shape variable
Species: Caenorhabditis elegans
Database: WormBase phenotype annotations
Description: The overall structure or appearance of fertilized oocytes that are laid exhibit nonconsistent and significant deviation from that of control animals.
Identifier: WBPhenotype:0000373
Parent terms: is a egg morphology variant
Child terms with annotated genes: egg round (4); egg long (3)

Genes whose perturbation gives this phenotype (9):
- cdd-1 (Cytidine deaminase): (RNAi) WBPaper00005385
- cdd-2 (Cytidine deaminase): (RNAi) WBPaper00005385
- emb-17: (allele) WB:WBVar00145360
- emb-34: (allele) WB:WBVar00145389
- fat-2 (Delta(12) fatty acid desaturase fat-2;Fatty acid desaturase): (RNAi) WBPaper00031804
- nhr-6 (Nuclear hormone receptor family member nhr-6): (allele) WBPaper00031349
- par-4 (Serine/threonine-protein kinase par-4): (allele) WB:WBVar00088023
- rad-51 (DNA repair protein RAD51 homolog): (RNAi) WBPaper00003358; (RNAi) WBPaper00005784
- unc-52 (Basement membrane proteoglycan;Basement membrane-specific heparan sulfate proteoglycan core protein;Ig-like domain-containing protein): (allele) WB:WBVar00274941

Further genes annotated to more specific terms (7):
- emb-25
- emb-18
- emb-21
- ceh-18 (Homeobox protein ceh-18;POU domain protein)
- emb-30 (Abnormal embryogenesis protein 30)
- C27D9.1 (F-box domain-containing protein)
- lon-1 (Protein lon-1;SCP domain-containing protein)
